Organism: Xenopus tropicalis
Source: Gene Ontology annotations
Aspect: biological process
Evidence codes: IBA biological aspect of ancestor

Genes annotated directly (1):
- vps16 (VPS16, CORVET/HOPS core subunit): involved in, IBA

GO term: vacuole fusion, non-autophagic
The fusion of two vacuole membranes to form a single vacuole.
Identifier: GO:0042144
Synonyms: homotypic vacuole fusion; homotypic vacuole fusion (non-autophagic); homotypic vacuole fusion, non-autophagic; vacuole fusion (non-autophagic)
Parent terms: is a vacuole fusion
